# glycine N-methyltransferase activity

Organism: Homo sapiens
Source: Gene Ontology annotations
Aspect: molecular function
Evidence codes: EXP inferred from experiment; IBA biological aspect of ancestor; IDA direct assay; IEA electronic annotation

Catalysis of the reaction: S-adenosyl-L-methionine + glycine = S-adenosyl-L-homocysteine + sarcosine.

Genes annotated directly (1):
- GNMT (glycine N-methyltransferase): enables, EXP PMID:14651980; EXP PMID:14739680; IDA PMID:15340920; EXP PMID:17660255; 3 more

Identifier: GO:0017174
Parent terms: is a N-methyltransferase activity; is a S-adenosylmethionine-dependent methyltransferase activity
